# M2 macrophage, Peritoneal fluid

Organism: Homo sapiens
Source: CellMarker 2.0
Tissue: Peritoneal fluid
Condition: normal

Marker genes (2):
- CD163 (CD163 molecule): experiment (PMID 31907005)
- MRC1 (mannose receptor C-type 1): reported as CD206; experiment (PMID 31907005)

Cell Ontology: CL:0000890
Papers: Mass cytometry analysis reveals a distinct immune environment in peritoneal fluid in endometriosis: a characterisation study. BMC medicine 2020 (PMID 31907005)
